GO term: rRNA pseudouridine synthesis
Species: Caenorhabditis elegans
Database: Gene Ontology annotations
Description: The intramolecular conversion of uridine to pseudouridine in an rRNA molecule.
Identifier: GO:0031118
Parent terms: is a rRNA modification; is a pseudouridine synthesis
Child terms with annotated genes: snoRNA guided rRNA pseudouridine synthesis (1); enzyme-directed rRNA pseudouridine synthesis (2)
Aspect: biological process
Evidence codes: IBA biological aspect of ancestor; ISS sequence or structural similarity

Genes annotated directly (3):
- dkc-1 (Putative H/ACA ribonucleoprotein complex subunit 4): involved in, IBA
- nola-3 (Putative H/ACA ribonucleoprotein complex subunit 3): involved in, IBA
- Y48A6B.3 (Putative H/ACA ribonucleoprotein complex subunit 2-like protein): involved in, ISS; IBA

Further genes annotated to more specific terms (3):
- F52C12.2 (18S rRNA aminocarboxypropyltransferase)
- K07E8.7 (Pseudouridine synthase)
- garr-1 (putative H/ACA ribonucleoprotein complex subunit 1-like protein)
